Gene list: GTEx Uterus 20-29 vs 50-59
Species: Homo sapiens
Database: Harmonizome dataset GTEx Tissue-Specific Aging Signatures
Description: aging signature described by "GTEx [Tissue] [Background Age] vs [Sample Age]" (Genotype Tissue Expression)
Set type: tissue sample
Association: gene-tissue sample associations by differential expression of gene across tissue samples
Measurement: gene expression by RNA-seq

Increased expression (249):
EDA2R, LNCTAM34A, SLC6A15, CEP78, RPRD1A, DMKN, SEMA6A-AS1, PTCHD4, DMRTA1, LINC01018, ZNG1F, FBXW7, RYK, FAM161A, NUP58, BEX5, HELLS, DDB2, CCDC34, SGK3, ETV7, XPNPEP3, RADX, NAA25, HFM1,
PRPSAP2, PKIA, TRIM22, PARLP2, ERCC6L, CXorf38, CFAP91, ORC4, RBL1, RBM11, MICU2, CHST5, ZNF676, VPS54, TMPO, CCSER1, NDUFAF6, ATAD3B, PM20D2, SENP6, SPACA6-AS1, TTC13, MIPOL1, WDR97, MIR9-2HG,
CDKL2, CDKN2A, NAA16, SEMA4F, RPS27L, BTBD3-AS1, GPD2, TRIM25, FSD1L, HSPA4L, TMCC2, SPATA18, PAXBP1, C9orf43, WDR75, SHOX2, TBC1D32, TRPC3, CLGN, SMN1, SMC5, RBM19, SUGT1, TCEAL2, CCNT2,
SNHG12, CA13, ZNF485, CDS1, DIRAS3, SEMA3E, BRIP1, VMA21, ELP1, CDHR3, LOC730098, DCAF17, POLB, TARDBP, AEN, FDXR, EBPL, HSD17B7, MTHFD2L, CCP110, ACTR5, AHI1, CUZD1, ANO5, CBX5,
E2F5, ZNF721, TCERG1, SPICE1, UBXN2B, DNAH11, PARP16, PCDH10, ALMS1, DDX56, TMEM67, RAVER2, PRMT5-DT, ANKS3, CCNA2, KIAA1328, ABCF3, FANCE, CHTOP, MATN1, HAUS5, MSANTD2, CASD1, SRSF2, TUBE1,
PRPF38A, MTF2, DGAT2, HNRNPDL, TTC21B, TSNAXIP1, KATNBL1, ZMAT3, SCAI, RBM28, LYG1, FBXO2, SRSF1, NARS2, THOP1, CDH3, PPIP5K1, FERMT1, RASA2, PFKFB4, TRMT11, HSPA12A, FAM111A-DT, ZNF33B, CNTRL,
C18orf54, AGAP6, NT5C3A, SRRT, CIC, TENT4A, PTTG1, MREG, TMEM161B, SCML2, ARHGAP19, TATDN2, SECISBP2, OVOS2P, HNRNPA3, ARHGEF33, THOC1, COA1, CEP128, ZNF248, DBF4, UBA6, FGFR1OP2, TNFRSF10B, ATAD5,
MSH4, KCNQ1OT1, MIER3, MMS22L, ORC2, POLA2, PCNX2, HMGN5, CLCN6, CENATAC, BBC3, MDM2, SNORA33, XYLB, NPIPP1, RBM12B, PEG10, FAS, ZNF431, L3MBTL4, CRNDE, TPD52, SUCO, MCMDC2, THAP2,
TNS1-AS1, CACNA2D2, RPSAP12, TTYH2, UFM1, SHTN1, BCLAF1, ZNF141, GLMN, EXOSC8, PLCXD1, ODF2L, TCAF2, AADAT, GPR180, ERICH3, KPNA5, UTP6, CFAP92, THAP9, PKMP3, DAZAP1, RPS6KA6, CEP70, PPP4R3A,
ZNF879, MOK, TEX14, OTUD4, MNAT1, CNKSR2, SEC61A2, PACRGL, RAPGEF6, IL12A, MRS2, CFAP36, GLS2, BLOC1S2, CEP120, PARP10, AP4B1-AS1, THUMPD2, MATR3, SNORD87, GSAP, UBXN11, CFAP44, MRPL38

Decreased expression (249):
REXO2, TRPV4, INSYN1, SEZ6L2, RENBP, RTN2, SLC18A2, ASPHD1, PDE4A, CHST2, GPR162, UNC93B1, E2F3, CDYL2, PGBD5, RIMS4, GDNF, RASL10A, ALOX5, COPZ2, CPA3, ID1, FBLN2, APCDD1L, SHISA4,
GRN, RTKN, KCNS2, FNDC1, MRTFA, DKK3, PIP4K2A, PLPP1, TMEM59L, CYBA, MAP7, SAMD14, CNTN3, TPSAB1, PTN, EML2, HSPA2, ANGPTL2, SGCA, TMEM102, ZNF154, ARHGAP24, RCSD1, PHETA2, RUBCNL,
TPSB2, BCL2L1, FAM43B, DAB2, TRADD, IGFBP7, FBN1, B3GALT4, RIPK3, ALDH3B1, MSRB1, NFATC1, ZNFX1, CCL21, FAM131B, FOLR2, RAC2, SGK1, CSF1R, P4HA3, UBE2H, EHD2, AXL, CORO6, JPH1,
ZFAND3, SMAD7, APOE, SPOCK1, GPRIN1, PTGDS, CHMP1B, MMP19, PNMA8B, PLCL1, PKHD1L1, LDLRAD4, C6orf47, ADPRHL1, TIMP2, PIK3R6, CRIP1, KIAA2013, KCNE4, CCDC136, MYO10, PPIC, FAT1, LINC01088, SLC10A3,
PLTP, GLB1L, CRLF1, ADAMTS15, CD24, ACOT2, IL2RB, HAUS8, MMP23B, TP53INP2, CILP, CD4, MATN2, TPSD1, DDX24, ZNF134, MUL1, SKI, B3GNT9, ISM1, GPNMB, C11orf52, ZBTB47, CTSD, SH3BP4,
C16orf54, PTPN6, ETFB, TMEM127, DKK1, CD163L1, DOCK8, NLRX1, AGAP1, ACKR2, LCP2, LBX2-AS1, PBXIP1, AMIGO2, CD86, QPCT, TANGO2, DERA, EDNRA, DPEP2, LINGO3, ZHX2, REM1, PBLD, RRAGA,
KTI12, SLC2A10, PODN, BCAS3, SYK, SETD7, LMOD1, ITGB1BP2, MAN2B1, PRPF6, SPARC, ANOS1, LOXL3, COMT, PAQR4, ARL4C, CSPG5, ABRACL, TFF3, MMP24, ARHGAP1, SIGLEC1, CLEC10A, MRGPRF, C1QTNF2,
TBX2, ADCY7, PLCL2, ITGB3, ZNF587B, GPR37, LINC02615, TRAPPC2B, HR, DGKA, BMI1, FAM124A, TGFB1, IL10RA, GJA5, ANTXR1, PSAP, LPAR1, FAM78A, TPPP3, LINC00654, MUC3A, SPSB1, FBXO10, MYADM,
ZNF671, UBE2G1, FAM32A, H1-0, MIR142HG, VAMP8, PTPRJ, SIT1, SDK1, STK32B, MAP1S, RILPL1, NCSTN, CRIP2, SYNC, C3AR1, CLIC3, UNC13A, CD84, SORT1, SPON1, PTPN9, TBXAS1, RNASE6, RELN,
COL12A1, COL14A1, CTSK, NSMCE3, BLMH, CLDN7, TNXB, ADAMTS2, RAB42, TMEM86A, VPS18, GALNT2, CCN4, SCG2, OPLAH, LRRC8A, DHRS7B, CLEC7A, TRIM32, LIMS1, RCAN3, TNFRSF8, GAA, CRAT
